Organism: Danio rerio
Source: Gene Ontology annotations
Aspect: molecular function
Evidence codes: IBA biological aspect of ancestor

Genes annotated directly: enables, IBA (4):
mapk8ip1a mapk8ip1b mapk8ip2 si:dkey-17m8.1

GO term: JUN kinase binding
Binding to JUN kinase, an enzyme that catalyzes the phosphorylation and activation of members of the JUN family.
Identifier: GO:0008432
Synonyms: JNK binding
Parent terms: is a protein kinase binding
